GO term: basal part of cell
Species: Arabidopsis thaliana
Database: Gene Ontology annotations
Description: The region of a cell situated near the base. For example, in a polarized epithelial cell, the basal surface rests on the basal lamina that separates the epithelium from other tissue.
Identifier: GO:0045178
Parent terms: is a cellular anatomical structure
Child terms with annotated genes: basal plasma membrane (5)
Aspect: cellular component
Evidence codes: IDA direct assay

Genes annotated directly (2):
- EIR1 (Auxin efflux carrier family protein): located in, IDA PMID:33705718
- D6PK (D6 protein kinase): located in, IDA PMID:33705718

Further genes annotated to more specific terms (3):
PIN1, AT5G10150, AT2G28150
